Organism: Rattus norvegicus
Source: miEAA, miRWalk GO mature

microRNAs (3):
rno-miR-132-3p rno-miR-21-5p rno-miR-494-3p

microRNA set: GO0045792 negative regulation of cell size
